# E2F1 (E2F transcription factor 1)

Organism: Homo sapiens
Source: ChEA3 tissue library, liver
Content: genes co-expressed with the factor in samples of this tissue

Co-expressed genes (300):
KIF18B MCM3 CDT1 TCF19 MCM5 TONSL TROAP MCM2 CDKN2C CHAF1A MYBL2 TACC3 POLD1 GTSE1 INCENP RECQL4 UHRF1 TIMELESS PLK1 KIFC1 FEN1 DNMT1 FANCA TEDC2 LIG1
CDC45 PPM1G MCM7 TRAIP TPX2 ZWINT MYO19 ASF1B DBF4B SACK1D NCAPH KIF4A FOXM1 LMNB1 CDC6 RAD54L MCM4 BIRC5 ESPL1 CEP131 NCAPD2 KIF2C EFTUD2 RNASEH2A XRCC3
AURKA CDCA4 TP73 RACGAP1 MCM6 PHF19 CDCA5 TK1 PIF1 CDCA8 BUB1B NCAPG2 PSMC3IP POLA2 CENPO ALYREF PAQR4 IQGAP3 PODXL2 CLSPN SMIM45 CDCA3 PKN3 CHTF18 CHAF1B
LMNB2 FBXO43 DTL CENPM EME1 RIBC2 TRIP13 RFC4 TICRR SNRPB HNRNPUL1 RAD51 TRIM28 NUDT1 EZH2 WDR62 NUP188 PRC1 TKT CIT HROB PASK RUMY4 NCAPH2 ORC1
DDX54 KIF23 PKMYT1 GINS4 RRM2 DHX30 SNRNP200 IRAK1 PRR11 NUP210 TCOF1 TMEM201 NEK2 EHMT2 CDC20 RFC5 CAD SSRP1 TUBG1 C21orf58 DHX37 HASPIN PCNA RALY CDC25A
USP1 HJURP H2AX SKA3 HCFC1 CCT7 MSH2 EXO1 PFAS NCKIPSD DNAAF5 MCM10 CENPA SHCBP1 SMC1A POC1A UCK2 DSCC1 RAVER1 FANCI SPC24 YBX1 RMI2 NDOR1 NUP93
CDC25C CKAP2L TOP2A KIF20A DYNC2I2 RABL6 GMEB2 QSOX2 ATAD2 TAF6 CDC25B NUSAP1 GMPS TYMS RPL8 FBL NUF2 ATAD3A RFWD3 FANCG CCNE2 DDIAS RP11-424C20.2 RP11-564D11.3 GINS3
APEX2 FLYWCH2 DSN1 CIZ1 NDC80 PRPF19 H2BC20P GINS2 STIL KIF14 WDR76 GINS1 RAD21 CEP250 UBE2S KHSRP RAD51AP1 ARHGAP11A TRIM65 KNSTRN MKI67 HNRNPM GTF3C5 KIF24 FBXL16
XRCC1 NUCLEOLIN CCNE1 SUPT16H KATNB1 NELFB ECT2 PTBP1 CCDC34 MAF1 LRP8 DCLRE1B STIP1 LRFN4 E2F8 NRM DDX11 NLE1 ANKRD13B ZMYND19 AURKB DNAJC9 USP39 MELK RFC3
CCNF CENPW SLC7A5 CCT5 MTFR2 AC243687.1 DHX8 CDC7 CIP2A ABHD16B MED24 RPL35 CBX2 AUNIP ADCY3 ABCF1 HNRNPR AATF RP11-736N17.11 CEP72 CCNB2 KPNA2 LAS1L PRPF6 NEIL3
MED22 SOX12 NUP205 HNRNPF NDC1 TMEM250 RRM1 MNX1 ZIC2 SLC25A19 C9orf40 ZWILCH ISL2 BRCA1 CSPG5 KIF11 FTLP12 DEK POLA1 U2AF2 BOP1 DLX4 ABCB9 WBP11 NCOR2
HELLS IPO9 RUMY2 E2F7 RPL12 CENPB CDK1 IGFL1P1 VARS1 EXOSC2 RCCD1 ATRIP KIF20B TTI1 PCNT HMMR ARHGAP39 PARPBP CDK4 SMC4 MCIDAS TRAF2 SETD1A DEPDC1 PKN1
